Organism: Homo sapiens
Source: ChEA3 tissue library, heart
Content: genes co-expressed with the factor in samples of this tissue

Co-expressed genes (300):
COQ3, MICU2, HIBADH, MRPL1, COPS5, RIDA, SUCLG1, RTN4IP1, TMEM126A, PCMT1, NDUFB5, NDUFAF4, SDHB, MRPS35, PLGRKT, ATP5PO, NDUFA5, ISCA1, COQ2, CYCS, LYRM1, NDUFAF1, NDUFB3, MTRES1, MOCS2,
ABHD10, MCEE, MRPL50, HIGD1A, ECI2, KGD4, NDUFA12, SYPL1, NDUFC1, APOO, TKTL1, THOC7, MRPL33, TIMM21, MDH1, TIMMDC1, CISD1, AS3MT, RDH14, UQCRFS1, MRPL16, TOMM40L, PHYH, UQCRC2, MYOZ2,
VDAC1, GTF3A, SDHD, ATP5PF, ATP6V1D, UQCRH, TMEM242, UBE2D1, GHITM, GON7, PDHB, COMMD3, RNLS, DBI, TTC1, NDUFA8, RBM18, LDHB, GRPEL1, COXFA4, NDUFA1, SDHAF3, ETFRF1, MTX2, PDHA1,
ATP5PB, LYSET, MRPL32, CHPT1, ANAPC16, MRPL24, ATP5F1C, HAX1, MPC1, MMUT, LMBRD1, COPS4, FH, MPC2, COMMD10, CHCHD4, SUCLG2, ATPAF1, PRDX3, RMDN1, COX5A, NDUFS4, HADHB, GOT2, COQ6,
GOT1, NDUFS3, CMC4, POLR2K, CLYBL, VWC2, HCCS, CKMT2, NDUFA6, RSAD1, ETFA, NDUFS2, MLX, MRPL40, MRPL15, UQCRB, RD3L, SMCO1, SERPINB6, REEP5, NDUFAF6, NDUFB6, DDO, DYNLL2, ATP5MC1,
DLD, COX4I1, SLC25A4, ECHS1, CNBP, MRPS18B, C6orf136, PEX7, FDX1, CD58, TPMT, NIPSNAP2, DPM1, SPATA24, TAF7, AUH, LIAS, ACTR6, AIG1, TM2D3, ADI1, MYZAP, ACAT1, ZFAND6, MED21,
FABP3, FUNDC2, MRPL21, IDH3A, XTBD1, DDX1, NDUFB10, GNPAT, TMEM126B, NDUFAF5, RAB4A, FARS2, CH507-9B2.3, GATB, KLHL7, NDUFS5, HARS2, BORCS7, AK3, MSRB2, NDUFA10, NDUFB9, TIMM23, KCTD9, COX14,
UBE2B, ATP5F1A, PPP2R5A, LRRC39, TIMM8B, TSPAN12, NAA20, PEBP1, HINT2, FXN, PDSS2, FASTKD1, DNAJC19, VDAC2, RCHY1, ROPN1B, NDUFB8, CHCHD3, PLPBP, PPP2CB, EIF4E3, ARL8B, ADPRH, NDUFAB1, FAM174A,
BDH1, PXMP2, DLAT, NDUFAF7, BABAM2, TMEM9B, FASTKD5, MRPS27, BCS1L, ATP5ME, STRADB, CEBPZOS, NFS1, NKIRAS1, HSD17B4, TCAIM, NDUFB4, MRPL39, GYG1, EIF1B, MSRA, IFTAP, HSPB3, PPIL1, TMEM203,
SNAPIN, FBXO3, SH3RF2, ARMH3, GLRX2, SMIM30, FASTKD2, CIAO2A, PEBP4, SNX3, CASQ2, ANKRD46, ATAD1, SOD1, PPTC7, PEX11B, MT-CO3, MTCP1, CHCHD2, BCL2L2, SFXN4, SPRYD7, PCCB, NDUFB2, KIFBP,
MAIP1, LYRM2, SESN1, FKBP3, IFNGR1, SMYD2, OXCT1, DBNDD2, POLR3GL, PARL, PABIR1, ZNF271P, ABITRAM, CUL4A, PMP22, UBE2D4, RFK, IGIP, TMEM50B, UBE2QL1, S100A1, OSBPL1A, SMIM20, ANAPC13, MFF,
RGN, TRIM69, ACAA2, CEP20, MB, METAP1D, MRPS24, SELENOK, C3orf18, RHOQ, SLC25A46, COX6B1, SDHA, CRYAB, MKKS, TMEM205, SLC25A11, PPP2CA, SCHIP1, ASAH1, GZF1, LAMTOR5, HSPA9, TOMM6, EPM2A

Transcription factor: MTERF3 (mitochondrial transcription termination factor 3)
